beta-ketothiolase deficiency
Rattus norvegicus, Alliance of Genome Resources disease annotations

An amino acid metabolic disorder characterized by inability to process isoleucine and ketones, has symptom recurrent ketoacidotic attacks in infancy marked by vomiting, lethargy, dehydration, and seizures, and has material basis in mutation in the ACAT1 gene of chromosome 11q22.3 responsible for producing the ACAT1 enzyme in mitochondria, which processes isoleucine and ketones.

Identifier: DOID:14723
Synonyms: 2-alpha-methyl-3-hydroxybutyricacidemia; 2-methyl-3-hydroxybutyric acidemia; 2-methyl-3-hydroxybutyricacidemia; 3-alpha-ketothiolase deficiency; 3-Alpha-Ktd Deficiency; 3-Alpha-Oxothiolase Deficiency
Parent terms: is a autosomal recessive disease; is a amino acid metabolic disorder
Evidence codes: IEA electronic annotation

Associated genes (1):
- Acat1 (acetyl-CoA acetyltransferase 1): implicated via orthology, IEA based on ACAT1 (Hsa)
